Organism: Homo sapiens
Source: Harmonizome dataset GWASdb SNP-Phenotype Associations
Set type: phenotype
Association: gene-phenotype associations by manual GWAS curation
Measurement: genetic association by data aggregation from genome-wide association and other genetic association studies

Genes (32):
RNF212, OBSCN, CCBE1, THSD7B, CCDC85A, CEMIP, ERGIC1, ABCC9, LMNTD1, OSBPL10, SAMD4A, MRPS6, GLP2R, NAV3, SLC9A9, MCCC2, FHIT, THSD7A, CELF4, KIAA0825, NR3C2, ADGRV1, ATP2A3, TIAM1, CSGALNACT1,
CELSR1, RBFOX1, NEXN-AS1, PPM1H, FBN2, PFKM, GMEB2

Gene list: mode of inheritance
The pattern in which a particular genetic trait or disorder is passed from one generation to the next. (Human Phenotype Ontology, HP_0000005)
Link: http://jjwanglab.org/gwasdb/gwasdb2/gwasdb2/go_trait/HP:0000005
